# morphogenesis of an epithelium (GO:0002009)

Organism: Caenorhabditis elegans
Source: WormEnrichr library GO Biological Process GeneRIF
Set type: genes linked to the term through PubMed papers that mention both

Genes (65):
cdc-42 suro-1 unc-3 rga-2 zeel-1 crml-1 toca-2 rol-3 aptf-2 toca-1 pax-3 fbl-1 mig-2 sid-3 dlg-1 par-3 vab-23 vab-1 eff-1 egl-15 aptf-4 elt-2 unc-94 ani-1 spon-1
dig-1 ten-1 dyn-1 trd-1 rab-5 lin-10 epi-1 pha-1 elt-7 let-502 vang-1 soap-1 mig-17 let-413 lin-2 lin-44 lin-22 ced-10 lin-12 lin-42 unc-52 par-6 frk-1 egl-43 hmp-1
ptrn-1 pxn-2 unc-34 mab-5 eif-2alpha rhgf-2 paf-2 ceh-16 vab-10 dapk-1 sax-3 act-1 zen-4 plx-2 unc-73
